Transcription factor: BATF (basic leucine zipper ATF-like transcription factor)
Species: Homo sapiens
Database: TransmiR v3, ChIP-seq

Level 1: binding at a predicted promoter (256):
hsa-mir-5687, hsa-mir-3654, hsa-mir-4659b, hsa-mir-29c, hsa-mir-3180-5, hsa-mir-3660, hsa-mir-411, hsa-mir-6076, hsa-mir-4801, hsa-mir-219a-1, hsa-mir-19a, hsa-mir-3680-2, hsa-mir-3926-2, hsa-mir-5089, hsa-mir-4772, hsa-mir-138-2, hsa-mir-146b, hsa-mir-1296, hsa-mir-4479, hsa-mir-492, hsa-mir-941-1, hsa-mir-4530, hsa-mir-4736, hsa-mir-941-5, hsa-mir-548bb,
hsa-mir-1284, hsa-mir-6771, hsa-mir-4280, hsa-mir-3184, hsa-mir-4708, hsa-mir-6508, hsa-mir-5197, hsa-mir-4776-2, hsa-mir-339, hsa-mir-3188, hsa-mir-4511, hsa-mir-3678, hsa-mir-495, hsa-mir-543, hsa-mir-320b-2, hsa-mir-6847, hsa-mir-550b-1, hsa-mir-5087, hsa-mir-3176, hsa-mir-5006, hsa-mir-3140, hsa-mir-5696, hsa-mir-6132, hsa-mir-941-2, hsa-mir-1301,
hsa-mir-4706, hsa-mir-4645, hsa-mir-323a, hsa-mir-1972-2, hsa-mir-1197, hsa-mir-7845, hsa-mir-3610, hsa-mir-4457, hsa-mir-3124, hsa-mir-762, hsa-mir-7850, hsa-mir-330, hsa-mir-24-2, hsa-mir-576, hsa-mir-5693, hsa-mir-5706, hsa-mir-4784, hsa-mir-6770-2, hsa-mir-4638, hsa-mir-200c, hsa-mir-4295, hsa-mir-6796, hsa-mir-6513, hsa-mir-1302-8, hsa-mir-1200,
hsa-mir-4324, hsa-mir-611, hsa-mir-6894, hsa-mir-5787, hsa-mir-296, hsa-mir-6838, hsa-mir-6895, hsa-mir-658, hsa-mir-23a, hsa-mir-3652, hsa-mir-4425, hsa-mir-4310, hsa-mir-4317, hsa-mir-3613, hsa-mir-603, hsa-mir-494, hsa-mir-10525, hsa-mir-4539, hsa-mir-3193, hsa-mir-4521, hsa-mir-1303, hsa-mir-7152, hsa-mir-139, hsa-mir-19b-1, hsa-mir-6891,
hsa-mir-4703, hsa-mir-329-2, hsa-mir-3614, hsa-mir-27a, hsa-mir-941-4, hsa-mir-635, hsa-mir-1193, hsa-mir-6843, hsa-mir-3679, hsa-mir-3180-2, hsa-mir-208a, hsa-mir-4515, hsa-mir-6731, hsa-mir-3927, hsa-mir-3198-1, hsa-mir-4470, hsa-mir-6883, hsa-mir-181d, hsa-mir-4493, hsa-mir-3122, hsa-mir-4632, hsa-mir-10392, hsa-mir-5684, hsa-mir-3941, hsa-mir-4655,
hsa-mir-181c, hsa-mir-548h-2, hsa-mir-7848, hsa-mir-4538, hsa-mir-4496, hsa-mir-3190, hsa-mir-451a, hsa-mir-6779, hsa-mir-4452, hsa-mir-758, hsa-mir-4522, hsa-mir-4650-1, hsa-mir-4732, hsa-mir-6722, hsa-mir-4477b, hsa-mir-6860, hsa-mir-12136, hsa-mir-4278, hsa-mir-4451, hsa-mir-6872, hsa-mir-4276, hsa-mir-3159, hsa-mir-15a, hsa-mir-4537, hsa-mir-4439,
hsa-mir-4322, hsa-mir-379, hsa-mir-5092, hsa-mir-196a-1, hsa-mir-12119, hsa-mir-6800, hsa-mir-16-1, hsa-mir-2355, hsa-mir-4696, hsa-mir-920, hsa-mir-17, hsa-mir-4265, hsa-mir-7109, hsa-mir-92a-1, hsa-mir-5093, hsa-mir-3681, hsa-mir-5690, hsa-mir-9903, hsa-mir-6070, hsa-mir-3150a, hsa-mir-4471, hsa-mir-6775, hsa-mir-3675, hsa-let-7a-2, hsa-mir-556,
hsa-mir-548b, hsa-mir-3135a, hsa-mir-548q, hsa-mir-197, hsa-mir-4654, hsa-mir-4499, hsa-mir-4477a, hsa-mir-4256, hsa-mir-573, hsa-mir-7846, hsa-mir-4449, hsa-mir-1972-1, hsa-mir-100, hsa-mir-29b-2, hsa-mir-5004, hsa-mir-103a-1, hsa-mir-4728, hsa-mir-298, hsa-mir-329-1, hsa-mir-3975, hsa-mir-1225, hsa-mir-3155a, hsa-mir-4420, hsa-mir-4453, hsa-mir-125b-1,
hsa-mir-128-1, hsa-mir-4271, hsa-mir-4507, hsa-mir-4751, hsa-mir-12122, hsa-mir-4746, hsa-mir-619, hsa-mir-6728, hsa-mir-941-3, hsa-mir-582, hsa-mir-320a, hsa-mir-548s, hsa-mir-9898, hsa-mir-5188, hsa-mir-4513, hsa-mir-144, hsa-mir-11401, hsa-mir-6511a-2, hsa-mir-4734, hsa-mir-10526, hsa-mir-661, hsa-mir-874, hsa-mir-4523, hsa-mir-4726, hsa-mir-141,
hsa-mir-26b, hsa-mir-18a, hsa-mir-4672, hsa-mir-5698, hsa-mir-5700, hsa-mir-422a, hsa-mir-5587, hsa-mir-3529, hsa-mir-380, hsa-mir-8079, hsa-mir-1537, hsa-mir-20a, hsa-mir-6512, hsa-mir-4674, hsa-mir-4673, hsa-mir-299, hsa-mir-3121, hsa-mir-1825, hsa-mir-4269, hsa-mir-548a-2, hsa-mir-1260b, hsa-mir-6810, hsa-mir-151a, hsa-mir-4678, hsa-mir-4505,
hsa-mir-483, hsa-mir-922, hsa-mir-6769b, hsa-mir-9902-2, hsa-mir-548o, hsa-mir-8072

Level 2: binding at a promoter supported by high-throughput data (134):
hsa-mir-3651, hsa-mir-6766, hsa-mir-1302-4, hsa-mir-6831, hsa-mir-6853, hsa-mir-1914, hsa-mir-92b, hsa-mir-6889, hsa-mir-6789, hsa-mir-4467, hsa-mir-4690, hsa-mir-6516, hsa-mir-671, hsa-mir-583, hsa-mir-4482, hsa-mir-3178, hsa-mir-6844, hsa-mir-588, hsa-mir-5697, hsa-mir-4727, hsa-mir-586, hsa-mir-6878, hsa-mir-1281, hsa-mir-6747, hsa-mir-6776,
hsa-mir-4781, hsa-mir-4779, hsa-mir-3684, hsa-mir-761, hsa-mir-4518, hsa-mir-1227, hsa-mir-155, hsa-mir-29a, hsa-mir-760, hsa-mir-4749, hsa-mir-4646, hsa-mir-6515, hsa-mir-6832, hsa-mir-1304, hsa-mir-6783, hsa-mir-6750, hsa-mir-6759, hsa-mir-21, hsa-mir-6514, hsa-mir-210, hsa-mir-4642, hsa-mir-4804, hsa-mir-6852, hsa-mir-6511b-1, hsa-mir-3165,
hsa-mir-186, hsa-mir-6834, hsa-mir-3134, hsa-mir-5047, hsa-mir-640, hsa-mir-4651, hsa-mir-4730, hsa-mir-4444-1, hsa-mir-6751, hsa-mir-6885, hsa-mir-6758, hsa-mir-3064, hsa-mir-6816, hsa-mir-940, hsa-mir-3130-2, hsa-mir-7847, hsa-mir-616, hsa-mir-423, hsa-mir-6797, hsa-mir-1278, hsa-mir-1255b-2, hsa-mir-1254-1, hsa-mir-6755, hsa-mir-4723, hsa-mir-6869,
hsa-mir-4517, hsa-mir-4750, hsa-mir-6862-2, hsa-mir-7705, hsa-mir-558, hsa-mir-4658, hsa-mir-6886, hsa-mir-4435-2, hsa-mir-6748, hsa-mir-636, hsa-mir-29b-1, hsa-mir-877, hsa-mir-6798, hsa-mir-647, hsa-mir-4258, hsa-mir-3656, hsa-mir-5090, hsa-mir-1243, hsa-mir-4721, hsa-mir-4738, hsa-mir-3162, hsa-mir-642a, hsa-mir-1236, hsa-mir-6873, hsa-mir-4435-1,
hsa-mir-6790, hsa-mir-593, hsa-mir-6802, hsa-mir-6749, hsa-mir-6807, hsa-mir-6823, hsa-mir-1909, hsa-mir-6804, hsa-mir-3662, hsa-mir-5009, hsa-mir-3128, hsa-mir-5094, hsa-mir-4485, hsa-mir-1244-1, hsa-mir-8082, hsa-mir-1293, hsa-mir-4745, hsa-mir-6743, hsa-mir-4506, hsa-mir-4434, hsa-mir-3677, hsa-mir-6882, hsa-mir-4512, hsa-mir-5585, hsa-mir-22,
hsa-mir-4657, hsa-mir-659, hsa-mir-6892, hsa-mir-3198-2, hsa-mir-613, hsa-mir-3910-2, hsa-mir-6826, hsa-mir-6803, hsa-mir-3620
